Organism: Homo sapiens
Source: Probes & Drugs

Targets (7):
- REP: covalent
- RORC (RAR related orphan receptor C): biochemical pActivity 6.32
- KMT2A (lysine methyltransferase 2A): biochemical pActivity 5.2
- HTT (huntingtin): biochemical pActivity 5.85
- MAPT (microtubule associated protein tau): biochemical pActivity 5.25
- MEN1 (menin 1): biochemical pActivity 5.2
- AMPC: biochemical pActivity 5.6

Compound: WAY-312778
